Disease: atopic dermatitis
Species: Drosophila melanogaster
Database: Alliance of Genome Resources disease annotations
Description: An allergic contact dermatitis that is a chronically relapsing inflammatory allergic response located in the skin that causes itching and flaking.
Identifier: DOID:3310
Synonyms: allergic dermatitis; ATOD; atopic dermatitides; atopic eczema; atopic neurodermatitides; atopic neurodermatitis
Parent terms: is a allergic contact dermatitis; is a Immediate Hypersensitivity; is a Genetic Skin Diseases
Evidence codes: IEA electronic annotation

Associated genes (26):
- Bace (beta-site APP-cleaving enzyme): implicated via orthology, IEA based on Ctse (Mmu)
- cact (cactus): implicated via orthology, IEA based on Nfkbia (Mmu)
- CCAP-R (Crustacean cardioactive peptide receptor): implicated via orthology, IEA based on NPSR1 (Hsa)
- CG17134 (uncharacterized protein): implicated via orthology, IEA based on Ctse (Mmu)
- CG32354 (uncharacterized protein): implicated via orthology, IEA based on SPINK5 (Hsa)
- CG32808 (uncharacterized protein): implicated via orthology, IEA based on KLK7 (Hsa)
- CG6508 (uncharacterized protein): implicated via orthology, IEA based on Ctse (Mmu)
- conv (convoluted): implicated via orthology, IEA based on TLR7 (Hsa), TLR8 (Hsa)
- Dif (Dorsal-related immunity factor): implicated via orthology, IEA based on Relb (Mmu)
- fw (furrowed): implicated via orthology, IEA based on SELP (Hsa)
- GstT1 (Glutathione S transferase T1): implicated via orthology, IEA based on GSTT1 (Hsa)
- GstT2 (Glutathione S transferase T2): implicated via orthology, IEA based on GSTT1 (Hsa)
- GstT3 (Glutathione S transferase T3): implicated via orthology, IEA based on GSTT1 (Hsa)
- GstT4 (Glutathione S transferase T4): implicated via orthology, IEA based on GSTT1 (Hsa)
- Hr96 (Hormone receptor-like in 96): implicated via orthology, IEA based on VDR (Hsa); IEA based on NR1I2 (Hsa), VDR (Hsa)
- nan (nanchung): implicated via orthology, IEA based on Trpv3 (Mmu)
- Pgcl (Pepsinogen C-like): implicated via orthology, IEA based on Ctse (Mmu)
- shg (shotgun): implicated via orthology, IEA based on PCDH1 (Hsa)
- Stat92E (Signal-transducer and activator of transcription protein at 92E): implicated via orthology, IEA based on STAT6 (Hsa)
- Sur-8 (Sur-8): implicated via orthology, IEA based on SHOC2 (Hsa)
- Tace (tace): implicated via orthology, IEA based on Adam17 (Mmu)
- Tehao (tehao): marker via orthology, IEA based on TLR4 (Hsa) | implicated via orthology, IEA based on TLR2 (Hsa), TLR4 (Hsa); IEA based on TLR2 (Hsa)
- Tl (Toll): implicated via orthology, IEA based on TLR2 (Hsa); IEA based on TLR2 (Hsa), TLR4 (Hsa) | marker via orthology, IEA based on TLR4 (Hsa)
- Toll-9 (Toll-9): implicated via orthology, IEA based on TLR2 (Hsa)
- WASp (WASp): implicated via orthology, IEA based on Wasl (Mmu)
- Zir (Zizimin-related): implicated via orthology, IEA based on DOCK8 (Hsa)
